Organism: Homo sapiens
Source: Harmonizome dataset Hub Proteins Protein-Protein Interactions
Set type: hub protein
Association: protein-hub protein associations from aggregated protein-protein interaction data
Measurement: association by data aggregation

Genes (95):
ITPR1, GAPDH, KAT2B, MED31, DNALI1, ECH1, CDK5, EIF2AK2, HAGH, SAP30, PRKACA, CBS, IPPK, AKT1, AP2A2, AMPH, ATG12, TRIP10, HYPK, AGO2, SGK1, PDK2, UBE2K, ZDHHC17, PFN2,
F8A1, CASP3, SP1, FICD, DNAJB4, DDX5, TBP, SGK3, RASA1, TP53, FPR2, MAGEA3, PIAS4, CRMP1, CPS1, CTBP1, PACSIN1, CEP126, SETD2, TPR, SIN3A, TGM2, SULT1A2, DLG4, SH3GLB1,
GRB2, UBC, WDFY3, ADIRF, GSX2, RIMS4, MTSS1, REST, NBR1, HIP1, TCERG1, SQSTM1, CREBBP, H2AP, SH3GL3, PSPC1, TUBB, CASP1, ELP1, SYMPK, MAP1LC3B, TP53INP1, EGFR, GPRASP2, NEUROD1,
XRCC6, GIT1, CASP6, CHD3, ATG16L1, HAP1, SGK2, ATG5, PRPF40B, OPTN, SLC25A19, UTP14A, SUMO1, FEZ1, TAF4, PPP2CA, NCOR1, MAP3K10, PRPF40A, HIP1R

Gene list: HTT
huntingtin. Huntingtin is a disease gene linked to Huntington's disease, a neurodegenerative disorder characterized by loss of striatal neurons. This is thought to be caused by an expanded, unstable trinucleotide repeat in the huntingtin gene, which translates as a polyglutamine repeat in the protein product. A fairly broad range in the number of trinucleotide repeats has been identified in normal controls, and repeat numbers in excess of 40 have been described as pathological. The huntingtin locus is large, spanning 180 kb and consisting of 67 exons. The huntingtin gene is widely expressed and is required for normal development. It is expressed as 2 alternatively polyadenylated forms displaying different relative abundance in various fetal and adult tissues. The larger transcript is approximately 13.7 kb and is expressed predominantly in adult and fetal brain whereas the smaller transcript of approximately 10.3 kb is more widely expressed. The genetic defect leading to Huntington's disease may not necessarily eliminate transcription, but may confer a new property on the mRNA or alter the function of the protein. One candidate is the huntingtin-associated protein-1, highly expressed in brain, which has increased affinity for huntingtin protein with expanded polyglutamine repeats. This gene contains an upstream open reading frame in the 5' UTR that inhibits expression of the huntingtin gene product through translational repression. [provided by RefSeq, Jul 2008] (NCBI Entrez Gene Database, 3064)
Link: http://www.ncbi.nlm.nih.gov/gene/3064
